Phenotype: Cholestasis
Species: Homo sapiens
Database: Human Phenotype Ontology gene annotations
Description: Impairment of bile flow due to obstruction in bile ducts.
Identifier: HP:0001396
Synonyms: Slowed or blocked flow of bile from liver
Parent terms: is a Abnormality of the biliary system
Child terms with annotated genes: Jaundice (253); Intrahepatic cholestasis (26); Cholestatic liver disease (20); Acholic stools (9); Extrahepatic cholestasis (10)

Genes with this phenotype in their diseases (81):
- ABCB4 (ATP binding cassette subfamily B member 4): gallbladder disease 1 (OMIM:600803, 6/6)
- ABCD1 (ATP binding cassette subfamily D member 1): CADDS (ORPHA:369942, very frequent)
- ADK (adenosine kinase): adenosine kinase deficiency (OMIM:614300, 3/5)
- AGR2 (anterior gradient 2, protein disulphide isomerase family member): respiratory infections, recurrent, and failure to thrive with or without diarrhea (OMIM:620233, 1/13)
- AKR1D1 (aldo-keto reductase family 1 member D1): Congenital bile acid synthesis defect type 2 (ORPHA:79303, frequent)
- ALG8 (ALG8 alpha-1,3-glucosyltransferase): ALG8-congenital disorder of glycosylation (OMIM:608104, 1/3)
- AMOTL1 (angiomotin like 1): craniofaciocardiohepatic syndrome (OMIM:621192, 2/2)
- ANKS6 (ankyrin repeat and sterile alpha motif domain containing 6): nephronophthisis 16 (OMIM:615382, 1/7)
- AP1S1 (adaptor related protein complex 1 subunit sigma 1): MEDNIK syndrome (OMIM:609313, 3/6)
- ARG1 (arginase 1): arginase deficiency (OMIM:207800, 1/1)
- ATP6AP1 (ATPase H+ transporting accessory protein 1): immunodeficiency 47 (OMIM:300972, 2/2)
- ATP7A (ATPase copper transporting alpha): Occipital horn syndrome (ORPHA:198, frequent)
- BCAP31 (B cell receptor associated protein 31): CADDS (ORPHA:369942, very frequent)
- BCS1L (BCS1 ubiquinol-cytochrome c reductase complex chaperone): GRACILE syndrome (OMIM:603358, 19/20); mitochondrial complex III deficiency nuclear type 1 (OMIM:124000, 1/2); GRACILE syndrome (ORPHA:53693, very frequent)
- BLVRA (biliverdin reductase A): hyperbiliverdinemia (OMIM:614156)
- CEP83 (centrosomal protein 83): nephronophthisis 18 (OMIM:615862, 2/6)
- CLDN1 (claudin 1): Neonatal ichthyosis-sclerosing cholangitis syndrome (ORPHA:59303, very frequent); neonatal ichthyosis-sclerosing cholangitis syndrome (OMIM:607626, 4/4)
- COG6 (component of oligomeric golgi complex 6): COG6-congenital disorder of glycosylation (OMIM:614576, 5/9)
- CYP7A1 (cytochrome P450 family 7 subfamily A member 1): Hypercholesterolemia due to cholesterol 7alpha-hydroxylase deficiency (ORPHA:209902, very frequent)
- CYP7B1 (cytochrome P450 family 7 subfamily B member 1): Congenital bile acid synthesis defect type 3 (ORPHA:79302, frequent)
- DCDC2 (doublecortin domain containing 2): Senior-Boichis syndrome (ORPHA:84081, frequent); nephronophthisis 19 (OMIM:616217, 2/2); isolated neonatal sclerosing cholangitis (OMIM:617394, 4/4)
- DEF6 (DEF6 guanine nucleotide exchange factor): immunodeficiency 87 and autoimmunity (OMIM:619573, 1/3)
- DHRSX (dehydrogenase/reductase X-linked): congenital disorder of glycosylation, type 1DD (OMIM:301133, 1/4)
- DZIP1L (DAZ interacting zinc finger protein 1 like): Autosomal recessive polycystic kidney disease (ORPHA:731, frequent)
- EARS2 (glutamyl-tRNA synthetase 2, mitochondrial): leukoencephalopathy-thalamus and brainstem anomalies-high lactate syndrome (OMIM:614924, occasional)
- FARSB (phenylalanyl-tRNA synthetase subunit beta): Rajab interstitial lung disease with brain calcifications 1 (OMIM:613658, 1/1)
- FGA (fibrinogen alpha chain): familial visceral amyloidosis (OMIM:105200)
- GALM (galactose mutarotase): Galactose mutarotase deficiency (ORPHA:570422, occasional)
- GFM1 (G elongation factor mitochondrial 1): hepatoencephalopathy due to combined oxidative phosphorylation defect type 1 (OMIM:609060, 2/2)
- GLIS3 (GLIS family zinc finger 3): neonatal diabetes mellitus with congenital hypothyroidism (OMIM:610199)
- GNAS (GNAS complex locus): McCune-Albright syndrome (ORPHA:562, very rare)
- GNB2 (G protein subunit beta 2): neurodevelopmental disorder with hypotonia and dysmorphic facies (OMIM:619503, 1/12)
- GPR35 (G protein-coupled receptor 35): Primary sclerosing cholangitis (ORPHA:171, very frequent)
- HADHA (hydroxyacyl-CoA dehydrogenase trifunctional multienzyme complex subunit alpha): Mitochondrial trifunctional protein deficiency (ORPHA:746, occasional); mitochondrial trifunctional protein deficiency 1 (OMIM:609015, 2/15)
- HADHB (hydroxyacyl-CoA dehydrogenase trifunctional multienzyme complex subunit beta): Mitochondrial trifunctional protein deficiency (ORPHA:746, occasional)
- HSD17B4 (hydroxysteroid 17-beta dehydrogenase 4): d-bifunctional protein deficiency (OMIM:261515, 2/23)
- IARS1 (isoleucyl-tRNA synthetase 1): Growth delay-intellectual disability-hepatopathy syndrome (ORPHA:541423, frequent)
- IFT140 (intraflagellar transport 140): short-rib thoracic dysplasia 9 with or without polydactyly (OMIM:266920, 3/11)
- IFT172 (intraflagellar transport 172): short-rib thoracic dysplasia 10 with or without polydactyly (OMIM:615630)
- IFT54 (intraflagellar transport 54): Senior-Loken syndrome 9 (OMIM:616629, 1/8)
- IFT56 (intraflagellar transport 56): biliary, renal, neurologic, and skeletal syndrome (OMIM:619534, 2/6)
- INSR (insulin receptor): Donohue syndrome (OMIM:246200)
- JAG1 (jagged canonical Notch ligand 1): Alagille syndrome due to a JAG1 point mutation (OMIM:118450, 4/4)
- KIF12 (kinesin family member 12): cholestasis, progressive familial intrahepatic, 8 (OMIM:619662, 7/7)
- LBR (lamin B receptor): Reynolds Syndrome (OMIM:613471, 1/1)
- LYN (LYN proto-oncogene, Src family tyrosine kinase): autoinflammatory disease, systemic, with vasculitis (OMIM:620376, 1/1)
- MARS1 (methionyl-tRNA synthetase 1): severe early-onset pulmonary alveolar proteinosis due to MARS deficiency (OMIM:615486, 1/1)
- MED12 (mediator complex subunit 12): cholestasis-pigmentary retinopathy-cleft palate syndrome (OMIM:301068, 2/4)
- MPV17 (mitochondrial inner membrane protein MPV17): mitochondrial DNA depletion syndrome 6 (hepatocerebral type) (OMIM:256810, 13/13)
- MST1 (macrophage stimulating 1): Primary sclerosing cholangitis (ORPHA:171, very frequent)
- NEK8 (NIMA related kinase 8): renal-hepatic-pancreatic dysplasia 2 (OMIM:615415)
- NOTCH2 (notch receptor 2): Alagille syndrome due to a NOTCH2 point mutation (OMIM:610205)
- NPHP3 (nephrocystin 3): Renal-Hepatic-Pancreatic Dysplasia 1 (OMIM:208540); Meckel syndrome 7 (OMIM:267010, 1/7)
- PCSK1 (proprotein convertase subtilisin/kexin type 1): Obesity due to prohormone convertase I deficiency (ORPHA:71528, frequent)
- PEX2 (peroxisomal biogenesis factor 2): peroxisome biogenesis disorder 5A (Zellweger) (OMIM:614866, 1/4)
- PHKA2 (phosphorylase kinase regulatory subunit alpha 2): Glycogen storage disease due to liver phosphorylase kinase deficiency (ORPHA:264580, occasional)
- PHKG2 (phosphorylase kinase catalytic subunit gamma 2): Glycogen storage disease due to liver phosphorylase kinase deficiency (ORPHA:264580, occasional)
- PKHD1 (PKHD1 ciliary IPT domain containing fibrocystin/polyductin): Caroli disease (ORPHA:53035, very frequent); Autosomal recessive polycystic kidney disease (ORPHA:731, frequent)
- POLG2 (DNA polymerase gamma 2, accessory subunit): mitochondrial DNA depletion syndrome 16 (hepatic type) (OMIM:618528, 1/1)
- POMC (proopiomelanocortin): Obesity due to pro-opiomelanocortin deficiency (ORPHA:71526, frequent); obesity due to pro-opiomelanocortin deficiency (OMIM:609734)
- PRKAR1A (protein kinase cAMP-dependent type I regulatory subunit alpha): Familial atrial myxoma (ORPHA:615, occasional)
- PSKH1 (protein serine kinase H1): cholestasis, progressive familial intrahepatic, 13 (OMIM:620962, 5/5)
- RBCK1 (RANBP2-type and C3HC4-type zinc finger containing 1): polyglucosan body myopathy 1 with or without immunodeficiency (OMIM:615895, 1/3)
- RFX6 (regulatory factor X6): hypoplastic pancreas-intestinal atresia-hypoplastic gallbalder syndrome (OMIM:615710, 7/10)
- RINT1 (RAD50 interactor 1): infantile liver failure syndrome 3 (OMIM:618641)
- SAA1 (serum amyloid A1): AA amyloidosis (ORPHA:85445, frequent)
- SEMA4D (semaphorin 4D): Primary sclerosing cholangitis (ORPHA:171, very frequent)
- SERPINA1 (serpin family A member 1): Alpha-1-antitrypsin deficiency (ORPHA:60, occasional)
- SHPK (sedoheptulokinase): Isolated sedoheptulokinase deficiency (ORPHA:440713, frequent)
- SKIC3 (SKI3 subunit of superkiller complex): trichohepatoenteric syndrome 1 (OMIM:222470)
- SLC25A13 (solute carrier family 25 member 13): Neonatal intrahepatic cholestasis due to citrin deficiency (ORPHA:247598, very frequent)
- SPOUT1 (SPOUT domain containing methyltransferase 1): neurodevelopmental disorder with poor growth, seizures, and brain abnormalities (OMIM:621154, 1/1)
- TBX19 (T-box transcription factor 19): congenital isolated adrenocorticotropic hormone deficiency (OMIM:201400)
- TCF4 (transcription factor 4): Primary sclerosing cholangitis (ORPHA:171, very frequent)
- TFAM (transcription factor A, mitochondrial): mitochondrial DNA depletion syndrome 15 (hepatocerebral type) (OMIM:617156, 2/2)
- TMEM67 (transmembrane protein 67): Senior-Boichis syndrome (ORPHA:84081, frequent)
- UNC45A (unc-45 myosin chaperone A): osteootohepatoenteric syndrome (OMIM:619377, 4/4)
- USP53 (ubiquitin specific peptidase 53): cholestasis, progressive familial intrahepatic, 7, with or without hearing loss (OMIM:619658, 7/7)
- VPS33B (VPS33B late endosome and lysosome associated): Progressive Familial Intrahepatic Cholestasis 12 (OMIM:620010, 3/3)
- WDR35 (WD repeat domain 35): cranioectodermal dysplasia 2 (OMIM:613610)
- ZNF699 (zinc finger protein 699): DEGCAGS syndrome (OMIM:619488, 1/13)

Genes in whose patients this phenotype was looked for and not seen (1):
- NEUROG3 : congenital malabsorptive diarrhea 4 (OMIM:610370, 0/1)

Further genes annotated to more specific terms (230):
ABCB11 ABCC2 ABCD3 ACADVL ADAMTS13 ADAR AK2 ALDOA ALDOB ALG6 AMACR ANK1 ANKRD11 AP1B1 APC2 ARL13B ASAH1 ATP11C ATP6AP2 ATP7B ATP8B1 BAAT BRCA1 BRCA2 CA5A
CALR CASK CASR CDAN1 CDIN1 CDKN1B CDKN2A CILK1 COG7 COX4I2 CPA1 CPOX CTCF CTRC CYP27A1 DGUOK DHCR7 DHFR DNASE2 DPAGT1 DUOX2 DUOXA2 EIF2AK3 EPB41 EPB42
EPCAM ETFA ETFB ETFDH F5 FCGR3B FH FLI1 FLNA FOCAD FOXE1 G6PD GALE GALK1 GALT GCLC GH1 GLI2 GLRX5 GPI GYPC HBB HBG2 HESX1 HK1
HMGCL HNF1B HSD3B7 HTRA2 HYOU1 IER3IP1 IFIH1 IL12A IL12RB1 IL18BP IL2RG IRF5 ITPR3 IYD JAK2 KCNN4 KDM6B KIF23 KLF1 KMT2D KMT2E KRAS KRT18 KYNU LHX3
LHX4 LIPA LPL LRP5 LRRC7 LSM11 LSM7 LYST MCCC1 MMACHC MMEL1 MTR MYO5B NAA10 NBAS NEUROG3 NKX2-1 NKX2-5 NOTCH3 NPC1 NPC2 NR1H4 NSD1 OCLN OPLAH
OTX2 PALB2 PALLD PARS2 PAX8 PEPD PEX1 PEX10 PEX11B PEX12 PEX13 PEX14 PEX16 PEX19 PEX26 PEX3 PEX5 PEX6 PFKM PGM1 PIEZO1 PIGA PKD2 PKLR POLG
POU1F1 POU2AF1 PPP2R5C PRF1 PRKCSH PROP1 PRPS1 PRSS1 PRSS2 PTCRA PTPN3 RAB27A RABL3 RCC1 RHAG RHCE RHD RNASEH2A RNASEH2B RNASEH2C RNU4ATAC RNU6ATAC RNU7-1 ROS1 SAMHD1
SC5D SCO2 SEC23B SEC63 SLC10A1 SLC16A2 SLC26A4 SLC2A1 SLC2A2 SLC30A10 SLC37A4 SLC44A1 SLC4A1 SLC51A SLC51B SLC5A5 SLCO1B1 SLCO1B3 SMAD4 SMPD1 SP110 SPIB SPINK1 SPOP SPTA1
SPTB SPTBN1 STX11 STXBP2 TCP1 TG TJP2 TMEM63B TNFSF15 TNPO3 TP53 TPI1 TPO TREX1 TRHR TRMU TRPV6 TSHB TSHR TULP3 UBR1 UGT1A1 UNC13D UROS VIPAS39
VMA22 VPS50 WDR83OS YARS1 ZFYVE19
